Organism: Homo sapiens
Source: Enrichr library DisGeNET
Set type: genes associated with a disease
Resource: https://www.disgenet.org

Genes (19):
- HSP90AA1 (heat shock protein 90 alpha family class A member 1)
- KRAS (KRas proto-oncogene, GTPase)
- HMGB1 (high mobility group box 1)
- EGR1 (early growth response 1)
- TP53 (tumor protein p53)
- CDKN2A (cyclin dependent kinase inhibitor 2A)
- UMPS (uridine monophosphate synthetase)
- DPYD (dihydropyrimidine dehydrogenase)
- MGMT (O-6-methylguanine-DNA methyltransferase)
- CDK2 (cyclin dependent kinase 2)
- BTG2 (BTG anti-proliferation factor 2)
- IGF1R (insulin like growth factor 1 receptor)
- NUTM1 (NUT midline carcinoma family member 1)
- ERBB2 (erb-b2 receptor tyrosine kinase 2)
- HPP1
- CD70 (CD70 molecule)
- KIT (KIT proto-oncogene, receptor tyrosine kinase)
- HRAS (HRas proto-oncogene, GTPase)
- EGFR (epidermal growth factor receptor)

Set: Thymoma, type C
